Disease: Pulmonary Hypertension, Primary, 1, With Hereditary Hemorrhagic Telangiectasia
Species: Homo sapiens
Database: DisGeNET, all sources
UMLS: C3714844
Class: Disease or Syndrome

Score 0.3 or more (7):
BMPR2 CAV1 HDAC1 KCNK3 SMAD9 HDAC4 HDAC5
